Organism: Homo sapiens
Source: Harmonizome dataset DisGeNET Gene-Disease Associations
Set type: disease
Association: gene-disease associations curated from genetic association studies
Measurement: genetic association by data aggregation from genome-wide association and other genetic association studies

Genes (275):
ANTXR1, FDXR, ANXA2, PKDCC, SCGB3A2, HDAC1, ATRNL1, ACE, GZMB, CMA1, TSPAN8, IRF1, PDZD2, IL9, CDH1, GBA3, ITGA4, TIMD4, CHIA, TBL1XR1, ALOX5, RAB5B, TRPA1, MTOR, SMAD3,
NOD1, IL12B, IL33, LEP, LTA, GSTK1, BCL2, ARRDC1, STS, GSTT1, FGFBP2, IL1RN, LTA4H, CRHR1, ACAA1, HPSE2, ADCYAP1R1, IL17F, CXCL8, SCGN, BOC, ADAM33, CHI3L1, NQO1, IPO13,
EDN1, POLI, TLR6, FEV, GLB1, SLCO6A1, ILDR1, IL4R, AXL, LRRC32, ABI3BP, GGTLC3, BACH2, ADORA1, HNMT, TRPV2, ITPKA, ABO, IL7, ZPBP2, TESPA1, MTHFR, SERPINE2, AKR1B1, TNF,
IL38, TUBB4B, IRAG1, OXR1, ATG7, EEFSEC, FBXO6, LEPR, ICAM1, TBX21, CLU, FBLN5, FLVCR1, NIPAL1, IL4, FSTL1, ZNF432, ARHGEF5, ZBTB38, CRHR2, LMO2, OTULINL, SOCS3, SCGB1A1, ATG5,
ATPAF1, HLA-DQA1, GSTM2, ELSPBP1, TBXA2R, KNG1, SLC4A4, ORMDL3, GGT1, FCER1G, ADIPOQ, CXCR5, NOS1, EFHC1, SERPINB7, DPP10, ORM1, NAT1, CA10, NDFIP1, IL37, ADCY2, STAT6, LRP1B, TLR4,
PCNA, PTPRK, TIMP1, LOC105372267, PC, CTLA4, TLR1, SERPINE1, NFKB1, PCDH1, DMRT1, HPGDS, ANKS1B, TLE4, TET1, HMGB1, CYP2R1, IRF4, RFX1, KIF3A, CD247, TGFB1, RUNX1, RAD50, DENND1B,
HLA-B, LPP, CYP11A1, PPARG, NOD2, ELP1, NRG1, EMSY, PSAP, DEFB1, IL13, FCER2, IFNG, ARG1, CRYZ, SPSB1, SBNO2, AREG, IL6, SLC2A10, LRRC3C, CD14, HAVCR1, D2HGDH, TRAF3,
CHIT1, SEMA5A, TNFSF4, RORA, RBM45, VEGFA, CFTR, ABCC4, TRIM26, VDR, GSDMA, IL10, TRPV1, MS4A2, IL33R, ATP5F1A, PRR5L, CCL11, POSTN, NPSR1, HLA-DRB1, SPINK5, STAT5B, MBL2, MUC22,
EHF, CCL5, TNFRSF11A, COLEC10, KIAA1958, ATXN2, CTNNA3, SFTPD, RYR2, PHF14, ADRB2, ACSL3, CAMP, CHRM3, HLA-DPA1, MIF, ITGB8, AP1S3, NPS, ZNF365, KLHL5, FLCN, MMP12, BCL2L13, UBAC2,
TSLP, PTPN22, TLR2, CDHR3, SLC26A3, IL17A, IKZF3, CTNNA1, FOXB1, NEUROD1, HLX, TNFAIP3, IL5, GSTP1, RAD51B, MICB, NFKBIA, BIRC3, CCL20, MYB, SEPTIN8, IQCJ-SCHIP1, CLEC16A, UBQLN4, DAD1,
KIF11, ARG2, IL18R1, TIPE2, NAV2, TRPV4, PDCD4, GC, OXA1L, TIMELESS, FLG, GSDMB, MMP9, HAVCR2, BDNF, PDGFRA, EPHX1, PPP1R3F, IL2RA, JAZF1, PDE7B, GSTM1, IL2, TNFSF14, PRKCQ

Gene set: Childhood Asthma
disease cluster belonging to disease group immune (Genetic Association Database)
Link: https://www.disgenet.org/browser/0/1/0/C0264408
